Nfkbil1
Mus musculus, miEAA, NPInter mature

microRNAs (4):
- mmu-miR-455-3p
- mmu-miR-293-3p
- mmu-miR-876-3p
- mmu-miR-140-3p
